NFKB1 (nuclear factor kappa B subunit 1)
Homo sapiens, ChEA3 tissue library, urinary

Content: genes co-expressed with the factor in samples of this tissue

Co-expressed genes (300):
IL1B, MEDAG, MMP19, SLAMF1, GPR84, IL6, HIVEP2, GEM, PIK3R5, ATP5MFP6, PLAUR, CTSG, CMA1, PRDM1, GZMB, PTGS2, IL1RN, CCL3L3, RPS2P44, TNFAIP3, SRGN, TNFAIP6, CCL3, MTCO3P23, AC092580.2,
ABCA1, NFATC2, INHBA, TNFRSF1B, OR5B21, JTBP1, MAMLD1, HIVEP1, THAP2, PDE4B, TNIP3, LRRFIP1, MAP3K8, NDUFA5P2, RP11-872D17.8, FGR, CPA3, SERPINB9, IL2RA, GPRC5A, CST7, LHFPL2, IL24, TNFSF8, CTD-2262B20.1,
FCMR, LCP2, ETS1, SERTAD2, NR4A2, STC1, GPR183, JAML, STX11, NFKBIA, ERN1, RPL7P25, PILRA, SELE, OR7E115P, TIMP1, PRG4, RP11-792A8.3, AQP9, FCER1G, RP11-43D4.2, TGFB3, SLC12A6, ELL2, TRAF1,
CCL20, BHLHE40, AC004824.1, AC004824.2, ARHGAP9, RP11-693N9.1, IL2RG, SNX9, IKZF1, PTPRE, ITGAX, FAM180A, GRAP2, AC090154.1, LPXN, CD55, SELPLG, CD247, GTF3AP2, ALOX5AP, BCL2A1, IL2RB, RPS12P27, CTD-2576D5.2, CXCL5,
IER3, TCP11L2, CD53, RASSF5, CREM, ADCYAP1, CTD-2010I16.1, ICAM1, LRRC8C, PMP22, CD2, IL10, RP11-314N13.10, RUBCNL, MXD1, CCR7, RAB7A, NKX3-1, CYLD, PTPRC, IL7R, ELF1, CYTIP, CNST, KLRB1,
AC131263.1, YWHAQP6, GPR68, IRF2, IL18R1, MTCO3P46, CCR5, LAPTM5, ZSWIM6, P2RY10, ADAMTS9, CD5, SYTL3, CTC-287O8.1, HK2, EVI2B, PRF1, BCL2L11, TRAT1, RP11-274J7.3, TPT1P10, ADAMTS4, CSF3, AL691477.1, GS1-115G20.2,
CXCL16, TRBC1, RP11-638I2.10, CXCL2, RAB5CP1, SLA, PITPNC1, P2RY8, CHSY1, IL1R1, IL10RA, FZD10, GPR171, CREB3L2, AC003080.4, AKAP13, CSGALNACT2, AP000580.1, CXCR6, RCSD1, GS1-124K5.12, WIPF1, LCP1, ZHX2, RAB8B,
DAPP1, STK10, CD28, CD3E, FPR1, MTF1, CXCR4, TRBV24-1, TRBV29OR9-2, PRDM2, MRPL53P1, BDKRB1, CTC-788C1.2, KLF3P1, GNLY, MYO1G, RP11-170L3.4, RUNX3, ETV6, IL15RA, RP11-391L3.5, MTND5P2, RP1-229K20.8, STAT5A, MTND1P5,
GALNT5, RPL12P31, SDR42E1P5, RGS17P1, IL16, SFRP4, CTD-2562G15.2, CBLB, RP11-382A20.1, C3AR1, ICOS, LIPN, SH3BGRL3, CLECL1, ITGAL, RP11-615J4.4, NKG7, TICAM1, FEM1C, PRKCH, DUOXA2, CTSW, RP11-470B22.1, ASAP1, PIK3CG,
CD96, TRBV28, FICD, SH2D2A, TRBV20-1, STAT4, CTSS, CLMP, SLA2, RP11-589M4.4, TPSAB1, AOAH, PPP3CC, AC018634.9, NFIL3, IL18RAP, GLIS3, RFX8, FTLP6, HDC, RP11-973N13.5, RASA3, TRAJ38, LILRB2, ELK3,
CDC42SE2, CYTH1, MOB3A, RP11-635N19.2, AC092580.1, SERPINB8, AKNA, CXCL8, SH2D1A, TAGAP, ITGAM, CCRL2, AC007967.3, TRBV6-1, CLEC2D, CTD-2017C7.3, SWAP70, ACOD1, SELL, AP000936.1, HMGB1P23, RP11-515C16.1, MMP2, CD83, HCK,
CD8A, C5AR1, CEMIP2, KMT2E, CBL, PPTC7, ATXN7, CXCL3, JAK3, ARPC2, ARID5B, PLEK, PSMA2P2, TRDV2, TRBV6-5, IGHVII-44-3, TIGIT, RP11-392A14.9, LYST, ZNF394, RUBCN, ETV3, MTRNR2L6, OR51D1, PATL1
